# hsa-miR-221

Organism: Homo sapiens
Source: Harmonizome dataset TargetScan Predicted Nonconserved microRNA Targets
Set type: microRNA
Association: target gene-microRNA associations predicted using nonconserved miRNA seed sequences
Measurement: association by computational motif search

Genes (212):
KIF20A, ZNG1B, ZNG1A, NGRN, GDF9, CEP295, INPP4B, LRRC19, DNAJC6, CYP4X1, FBXO47, IL17RB, DNAAF1, ZNG1F, CLIC2, LBR, ZNG1E, NDUFA1, ZNG1C, SPART, AGTPBP1, LGI2, COL6A5, APOLD1, C2CD4A,
TTI2, RAB18, L3MBTL1, PPHLN1, PRSS37, FANCD2, CCT5, HNRNPH3, ANXA3, TYMSOS, ADAM17, HLA-F, TUBA1A, BCL2L14, ABCA8, DIRAS3, MRAP2, PROM2, ACADM, RFX8, LYPLA1, C6orf118, SHLD2, SNX4, PGPEP1L,
CREBL2, MYNN, ITPRID1, GALNT3, ARHGEF38, AADAC, CAVIN3, ZNF83, ANKS1B, FERMT2, PRAC1, IRGQ, ZNF91, CLGN, ZNF595, CNPY2, HSPA8, PAF1, SPOCK1, ZNF93, RBP2, SLC10A7, SEPTIN14, CD164, MAGEL2,
GABRG1, SLC30A6, GJC3, ZNF624, TWNK, RORB, TFG, HDLBP, CD177, CCDC126, SYCE2, AQP3, LOC100506388, CFAP300, HNMT, SLC39A8, KBTBD8, CFAP95, IFIT1B, ERMN, ZNF181, PCDH11X, RNF41, HOOK1, ANKRD12,
SLC46A1, ZIM3, C6, FCGR2A, ADAM22, PCDH11Y, OSTM1, PDE4B, COX15, TFEC, TSPAN13, KIF14, PYROXD1, EVI2A, ADHFE1, MRPS7, ITIH5, PRDM2, SOD2, ADD3, ITGA10, NCAM1, SPCS2, GOSR1, LOC730159,
PNO1, RAD51, PDS5A, SHPRH, RFESD, SANBR, GPR137B, TUB, CYP27C1, NBPF3, GLMN, TBXT, MRAP, PI15, PBXIP1, TMEM209, TDRP, SRD5A3, MYOZ2, DPH6, SERPINB2, CYP1B1, BCHE, PTGER2, C22orf39,
AK9, TBC1D26, EIF5, ACTC1, ASPA, CFHR5, ERCC4, CCDC144NL, PAFAH1B2, SNCA, ZSCAN31, CDS1, SVIP, SERPIND1, SNAP23, ERI2, CHORDC1, NYAP2, MARF1, GPI, PDCD10, CFAP161, RETREG1, INSIG1, TMEM185A,
PPIL1, TFB1M, ZFP30, IFRD1, TRIM2, SPTBN1, MYOD1, TMOD2, TNFSF10, SCOC, ACADL, SEC24B, IQCH, MIS12, HECTD2, ANXA1, SNRNP48, DNAJB6, PMEPA1, LRRCC1, PPARGC1A, AMZ1, MTMR6, SLC25A43, MYCT1,
SAMD8, ZNF302, FKTN, RRM2B, GALC, TP53BP2, MRPS35, IFIT2, CCL28, CCDC18, CLDN22, TMEM179

Link: http://www.targetscan.org/cgi-bin/targetscan/vert_70/targetscan.cgi?mirg=hsa-miR-221
